Organism: Homo sapiens
Source: Enrichr library Transcription Factor PPIs
Set type: proteins that physically interact with the named protein or belong to its complex

Genes (12):
CDCA2, CSNK2B, FADD, FAS, HDAC1, HDAC2, HTT, MLH1, SIN3A, SUMO2, TRIM27, UBC

Set: MBD4
